# HP_PREMATURE_ATRIAL_CONTRACTIONS

Organism: Homo sapiens
Source: MSigDB 2026.2.Hs, Human Phenotype Ontology

Premature atrial contractions. A type of cardiac arrhythmia with premature atrial contractions or beats caused by signals originating from ectopic atrial sites. []

Members (9):
- KCNA5 (potassium voltage-gated channel subfamily A member 5)
- NAA10 (N-alpha-acetyltransferase 10, NatA catalytic subunit)
- CITED2 (Cbp/p300 interacting transactivator with ED-rich tail 2)
- EMD (emerin)
- TTN (titin)
- GJA5 (gap junction protein alpha 5)
- KCNE2 (potassium voltage-gated channel subfamily E regulatory subunit 2)
- NRAS (NRAS proto-oncogene, GTPase)
- SCN5A (sodium voltage-gated channel alpha subunit 5)

Exact source: HP:0006699
